Organism: Candida tropicalis MYA-3404
Source: Gene Ontology annotations
Aspect: molecular function
Evidence codes: IEA electronic annotation

Genes annotated directly (1):
- CTRG_05726 (uncharacterized protein): enables, IEA

GO term: acetyl-CoA transmembrane transporter activity
Enables the transfer of acetyl-CoA from one side of a membrane to the other. Acetyl-CoA is a derivative of coenzyme A in which the sulfhydryl group is acetylated; it is a metabolite derived from several pathways (e.g. glycolysis, fatty acid oxidation, amino-acid catabolism) and is further metabolized by the tricarboxylic acid cycle. It is a key intermediate in lipid and terpenoid biosynthesis.
Identifier: GO:0008521
Parent terms: is a organophosphate ester transmembrane transporter activity; is a nucleobase-containing compound transmembrane transporter activity; is a sulfur compound transmembrane transporter activity
